Decreased Thigmotaxis (MP:0020870)
Mus musculus, Enrichr library KOMP2 Mouse Phenotypes 2022

Set type: genes associated with a phenotype
Resource: https://www.mousephenotype.org/

Genes (219):
Sdha, Il1rl2, Kcne1, Fgf12, Cdip1, Cystm1, Dalrd3, Zbtb32, Rnf20, Gnb2, Cdc42ep3, Shox2, Lemd3, Nol4, Kif1b, Asf1a, Irx1, Ecpas, Sox14, Rasgef1b, Nod2, Elmod1, Elfn1, Sbf1, Msx1,
Fyco1, Nr1d1, Comt, Lcn2, Nedd4, Mettl5, Kcnj3, Iqsec3, Ccdc28a, Rab11fip4, Ncald, Atp1b3, Pcdh20, Tanc2, Rab11fip3, Bbs4, Capza1, Nucb1, Abca9, Rfx7, Sgsm3, Fubp1, Samd11, Acadsb, Neil2,
Strbp, Acot12, Ap4e1, Arap3, Antkmt, Ano2, Vti1a, Cnr1, Leprotl1, Cep95, Rnf10, Zfyve19, Lrit3, Lamtor4, Ncf1, Napb, Epb41l1, Tppp, Syn3, Strn3, Nos2, Shisa4, Slc25a18, Myh1, Brd3,
Gdf5, Rer1, Csnk2a2, Scg5, Sox18, Dagla, Kat8, Rap2b, Fzd1, Postn, Zfp42, Tnrc6b, Ajap1, Lmo1, Otogl, Nrsn1, Kcnd3, Chst10, Dsc3, Hjv, Fgf10, Tspan13, Pcif1, Tmod2, Zpld1,
Trim47, Cbr3, Il9r, Krtcap2, Kbtbd7, Vps13c, Myo3a, Fbxo25, Rsad2, Robo1, Dcaf10, Tpgs2, Gpr101, Mindy1, Aldoa, Rilp, Mtg1, Osbpl8, Slitrk2, Panx1, Lima1, Kcnt1, Nptn, Xylt1, Cyb5d2,
Fbxo28, Jak3, Prss8, Cops7a, Fndc9, Ilkap, Pxdn, Smg9, Pudp, Zfhx2, Sf3b3, Prep, Cep85l, Sbspon, Mmaa, Lepr, Strn4, Pcdh9, Slc35h1, Hirip3, Ptp4a3, Slc10a4, Adprm, Ndufv3, Plin4,
Lrrtm1, Ngfr, Nars2, Abhd17b, Rnf148, Iqcb1, Elfn2, Nisch, Tenm4, Lgi4, Maml2, Piezo2, Negr1, Wdr64, Cxxc4, Zbtb5, Dock4, Csf2rb, Wscd2, Fam168a, Cacna1b, Mettl23, Zyg11b, Tmem151b, Stx16,
Kcnf1, Psmc6, Prr15l, Sart1, Ap3s2, Ssu72, Cdh11, Exph5, Prpf6, Scamp5, Cnot7, Vldlr, Milr1, Slc6a6, Srp72, Rps27, Zbtb43, Atp2b3, Macrod2, Atf2, Mreg, Slc22a3, Epha3, Cers5, Smarcc2,
Fscn1, Rab6b, Syncrip, Rgp1, Lrrc15, Prkag2, Nsf, Grp, Ikzf4, Ptms, Lpar6, Cnp, Pdss2, Tiprl, Syt7, Tbc1d30, Zhx3, Zc3h7a, Bpifa2
